# Platelet, Peripheral blood

Organism: Mus musculus
Source: CellMarker 2.0
Tissue: Peripheral blood
Condition: normal

Marker genes (1):
- Slamf1 (signaling lymphocytic activation molecule family member 1): reported as CD150; experiment (PMID 27009448)

Cell Ontology: CL:0000233
Papers: Single-cell RNA sequencing reveals molecular and functional platelet bias of aged haematopoietic stem cells. Nature communications 2016 (PMID 27009448)
